Set: Abnormal Radius Morphology (MP:0000552)
Species: Mus musculus
Database: Enrichr library KOMP2 Mouse Phenotypes 2022
Set type: genes associated with a phenotype
Resource: https://www.mousephenotype.org/

Genes (15):
Col1a2, Col9a2, Cyp27b1, Duoxa2, Fbn2, Fgf3, Ift80, Kctd10, Lrrk1, Ltbp1, Phex, Sik3, Slc29a4, Tent5a, Tram2
